# familial partial lipodystrophy type 4

Organism: Drosophila melanogaster
Source: Alliance of Genome Resources disease annotations
Evidence codes: IEA electronic annotation

A familial partial lipodystrophy characterized by autosomal dominant inheritance of loss of subcutaneous adipose tissue primarily from the lower limbs, insulin-resistant diabetes mellitus, hypertriglyceridemia, and hypertension that has material basis in mutation in the PLIN1 gene on chromosome 15q26.

Associated genes (1):
- Lsd-2 (Lipid storage droplet-2): implicated via orthology, IEA based on PLIN1 (Hsa)

Identifier: DOID:0070205
Synonyms: familial partial lipodystrophy associated with PLIN1 mutations; FPLD4; PLIN1-RELATED CONDITION; PLIN1-related familial partial lipodystrophy; PLIN1-related FPLD
Parent terms: is a familial partial lipodystrophy; is a autosomal dominant disease
